Organism: Homo sapiens
Source: CellMarker 2.0
Tissue: Periodontium
Condition: normal

Marker genes (1):
- KCNJ8 (potassium inwardly rectifying channel subfamily J member 8): experiment (PMID 35154475)

Cell type: Pericyte, Periodontium
Cell Ontology: CL:0000669
Papers: Single-cell RNA landscape of the osteoimmunology microenvironment in periodontitis. Theranostics 2022 (PMID 35154475)
